IRF2BP2 (interferon regulatory factor 2 binding protein 2)
Homo sapiens, ChIP-Atlas target genes

Method: ChIP-seq peaks within 1 kb of the transcription start site, averaged over public experiments; at most 1,000 genes are listed

Genes ranked by mean peak score (1000):
MRPL34, TM6SF1, SLC67A1, MTRNR2L2, S100A2, MTRNR2L8, ERLIN2, ATF3, RGPD2, RGPD1, ARSG, ABHD2, OGDH, TFAP4, TBL1X, IRF2, RPL24, NAGK, KRTAP16-1, STK40, SH3TC1, LAX1, STAT1, PRKCB, CDKN1A,
DNAJB2, JUN, SPRED2, RNF149, TYROBP, PARP10, SLC7A11, RDH12, APBB1IP, DENND4B, DYNLT4, BTBD19, FNIP2, ESRRA, TMEM138, CYB561A3, PPCDC, CD63, ADGRE2, GPBP1, TPM4, BEST1, BHLHE40, KRI1, PLEK,
NBN, NADK, MAST2, MPG, ADGRE5, STAT3, JUND, IQGAP2, ZFAND3, TRIB3, LONRF3, DCAF5, MAP3K8, PPM1A, MXD3, CIC, C5AR2, SPRY2, HIF1A, RIOK3, SLF2, HES1, GZF1, USP9X, MAP2K3,
CBFA2T3, LAPTM5, UBALD2, ISG15, NFE2L2, TBC1D25, ARID5A, TPT1, TREM1, SH3BP2, NADK2, FKBP5, COXFA4, HAT1, FLOT1, MIDEAS, TGIF1, CST7, TPRA1, USP3, DUSP10, RUBCNL, TRA2B, CD55, MTRNR2L9,
CPXM1, PLD1, TSC22D3, ANXA4, AAK1, TAP2, NCF4, MAP1LC3B2, PPM1K, BCL2A1, IFIT2, NR1D2, NKIRAS1, RXRA, TANK, ESYT2, TRPM2, ST7L, CAPZA1, SPATC1, TRIB1, RBCK1, NCOA4, RRM2B, NDRG1,
SIAH2, COX8C, CSK, EIF2S3, ADAR, ZFYVE16, SREBF2, SKA1, USP49, ETF1, UXS1, TMEM154, WDR81, ABTB2, FKBP1A, AGTRAP, NIBAN2, ITGAL, MAD1L1, VHL, TAP1, PSMB9, UPP1, GLUL, B3GAT3,
ZNF76, DRAM1, TP53INP2, IFI16, HECA, MOB4, MKLN1, VPS13C, PLK3, C3orf86P, KCNAB2, TACC1, TGFBR2, DUSP1, XRN2, SSR4, IDH3G, ARHGAP4, SDE2, ELOB, SIDT2, MIA3, ITGB2, HSPE1-MOB4, HSPE1,
HSPD1, GPCPD1, ABHD16A, FADS2, FADS1, CLIC4, RNASE3, UBFD1, EARS2, TRAF3IP3, LTB4R, GBE1, RAB4B, IBA57, GFOD1, KLF4, GPR68, ZBTB2, RASSF5, IRF2BPL, RAC2, FOSL2, ZC3HAV1, IKBKG, PDE4A,
RASGRP3, P2RY8, YARS1, S100PBP, HMOX1, DOK3, GBA1, DBI, C2orf76, JOSD1, ATP2B1, SLC25A28, GUK1, C9orf72, SLAMF1, EIF4A1, RNF139, MAFG, RNF14, ARHGEF18, CARD9, XPO6, PHF19, RAD51B, ZAR1L,
BRCA2, SLC22A16, OPA3, ABCB6, SYTL3, TRIM56, SERPINE1, OR8G2P, SPG21, ODC1, ARF4, TENT5A, CYP4V2, SYK, ARHGAP30, DOCK10, PTPN22, YTHDF3, NFKBIA, NBEAL2, MT2A, S100A9, SSBP2, RNASE2, FOSB,
TRIP4, OGG1, IL4I1, KMT2A, PURB, SELPLG, SLC8A1, SIRPB2, JARID2, NAMPT, LRMDA, TSPAN14, FUNDC2, ADNP, EPB41, MCRIP1, XPNPEP1, SDSL, LIMK1, USP32, RFFL, HIVEP1, ALDOA, AVPI1, TLNRD1,
UBE2Q1, PPP1R11, CSGALNACT2, STX4, NR4A3, NCF2, IFIH1, GCA, ATP9B, RPS6KA1, DUSP6, TNFSF4, TMSB4X, MX1, DENND2D, ATOSB, PRDM10, STAT2, DYSF, PDE8A, TXN, RCOR3, ANKRD13D, NAPA, TSC22D4,
CCNL1, NIBAN3, YPEL3, COPS7A, SMPD1, DDIT3, TSPAN32, C11orf21, GGNBP2, PTMA, PPP3R1, BIN2, GPR132, MYO1G, IGF2R, MCL1, SLCO4C1, WDR45, SEPTIN9, USF1, DENND5A, CCDC149, JDP2, PNPLA8, CLIC1,
CAMP, RHOH, FERMT3, PPARG, FAM110A, IFNGR2, FCER1G, NDRG2, CD93, ABCF1, SLC16A6, TPM3, ZBTB21, CSRNP1, WDR74, SASH1, DHDDS, SKIL, NINJ2, HCFC2, GLT8D2, RFESD, SOCS1, GARS1, APOL6,
WDFY1, STX11, SYNJ1, OSM, KDM1B, GPX1, FAM111A, LDHA, EIF4EBP1, NKG7, PICALM, TAF13, MDC1, TNRC18, C3AR1, KMT2C, TMEM229B, FFAR3, JUNB, MTFR1, SLC1A5, LUZP1, MTRNR2L10, FOXN2, ODAD1,
HMGCL, FXYD2, PKM, TRIM26, EIF2S1, ATP6V1D, METTL21A, YWHAZ, ATP6V0D1, SMG6, ZNFX1, SMIM14, TRABD, JMJD1C, HCK, TNFSF13B, SBNO2, EGLN2, SRSF4, CFD, YPEL5, ARNT, ALOX5AP, CD68, SPI1,
ISG20, FMR1, AKAP10, ILRUN, IRS2, BACH1, NABP1, LAMP1, DOCK11, SLC3A2, APOL2, PDK1, MAFB, VPS26C, SUSD6, ESCO1, FASTKD4, ADARB1, EIF1, NUDT15, ITGA4, FPR1, LNPEP, ARMC5, SNU13,
VILL, TNFAIP3, RIMOC1, PGK1, ASAH1, USP11, MC1R, RBPJ, ZNF3, PPIL4, CTSG, CCNT2, UCHL5, RO60, CAP1, KAZALD1, WDR55, MFNG, LOC388282, ZBTB4, POLR2A, PPP2R5B, FAM227B, DTWD1, PSAP,
NEDD9, QPRT, VPS18, SECISBP2, SLC1A4, PEAK3, RAP1GAP2, IRAG2, BMF, NRBF2, MFSD1, EXOSC4, GPT2, PAFAH2, WIPI1, RGL4, PTX3, TMEM71, NSFL1C, SLC2A14, PMVK, FOXP1, TAX1BP1, SHISA5, PTK6,
ARIH1, TRMT44, ACOX3, ZMAT3, ARL6IP5, ADAP1, ADPGK, PTPN7, RBM3, OGT, THAP1, MAPKAPK3, CISH, CXCL8, KIAA0232, IL3RA, SECISBP2L, RAB2A, ZNF706, SP110, LTBR, CKS2, SLC35A5, ATG3, OSER1,
ULK4, PPP6R1, HRH1, GNA13, CREB5, SPN, RGS19, OPRL1, SPNS1, CLK3, PPP3CA, TRAPPC2L, MRPL55, GSN, GALNS, PDE7A, RELL1, LSM14B, E2F3, BIRC2, TREML2, INSR, COX20, NLRP3, NFKBID,
HCST, CNOT10, TBXAS1, PGD, TRPT1, PARP9, NUDT22, DTX3L, ELL, ZFAND5, LIG4, METTL23, JMJD6, ACACB, CLTC, PCMT1, CCDC9, TGM2, CNDP2, IFIT3, WSB2, PLCB2, APRG1, ATP2B4, MITF,
ANKRD44, ZBTB11, CCSAP, AMDHD2, SUCO, F2RL3, RLIM, MCTP1, LAT2, LAIR1, SIAH1, SERPINB8, SLC2A5, WHR1, DXO, ANXA2R, PIKFYVE, TRIM38, RCAN1, H4C15, H4C14, CCPG1, CCL5, PIERCE2, NFX1,
CD164, ARHGAP25, BTBD1, FEM1C, SLC39A8, CPA6, MSL2, IST1, RPRD2, SERPINB1, H6PD, CASP9, CLK1, HNRNPF, NUDT7, MBNL1, KDM4C, HES4, AP3D1, IFI6, GOLPH3, PSMB8, DHRS3, CHD1, TBL1XR1,
SLC25A12, DHRS12, MSN, SCFD2, VIM, MTHFD1L, CES1, SLC35F5, AMPD2, SP140L, BEGAIN, ADCY7, DDX42, CCDC47, OGFR, FYB1, MYL12A, SERP1, EIF2A, ACTR1B, PCNP, BCL3, PIP4P2, DDX60L, POLR2M,
PLEKHG2, C11orf24, CDC42, VAV1, TMEM39B, GAD1, IDH1, SPPL2A, CRY2, SKAP2, SIRT1, LY86, PIGV, BATF2, NRG4, AP1S2, ABT1, KLHL12, FGR, SPAG9, SLC35E2A, KDSR, GTPBP3, ANO8, SIRT4,
P4HB, RTN4, FOS, PPFIBP2, PLEC, LENG9, IFNGR1, ETV6, TPMT, CRKL, ATXN7, ZCWPW2, UBAP2L, SLC25A32, DCAF13, LTAP1, TXLNB, ZNF408, CCL4L2, CCL3, ARHGAP1, PPP1R3D, FAM217B, RNF114, SLC22A4,
NUDT18, RAB30, RGS12, MGAT1, SLC20A1, SASH3, MZF1, ARID3B, ZMYND8, GALNT3, ELOA, ADAM17, GNAI3, FCGR2A, FAM177A1, CCL3L3, CCL3L1, APOLD1, ABCA13, TNFSF13, UCN2, ACAD9, POT1, RNF11, THRAP3,
PHLPP1, ZNF367, C1GALT1, ZNF438, SKIC2, SIX5, NELFE, MS4A3, ARHGAP45, ZSWIM7, TTC19, DMTF1, BPI, TOM1, RALGDS, PRC1, RAB20, INKA2, IL6R, DDX20, GPN1, CCDC121, PLAUR, MDM4, MAP1LC3B,
FBXO31, ZCCHC3, GET4, DHRS4, DENND3, TAF10, SUV39H2, PSMF1, WASHC5, PNKP, NSMCE2, BTG2, PTPRE, FAM53C, CDC25C, SNUPN, PPP2R5C, FCN1, CHST11, VPS37B, RCE1, IL16, TOP1, SUSD1, SNX16,
LPXN, FBXO10, TM2D2, ADAM9, PSMD8, MAF, HIVEP2, ATP2A3, P2RX7, DBNL, RMND1, DCPH1, KAT6A, TCF12, DHRS4L2, PPP1R15B, INPP5D, PHF20L1, AMN1, TRIP12, FBXO36, PPP1R18, SEMA4B, RHOG, MYCBP2,
EEF1A1, SPATA31G1, KANSL3, ITGA6, CRLF2, RNF19A, MAPK1IP1L, HIPK1, MTHFR, GK, FBXW7, EVL, CLCN6, CASP4, UBE2F, P2RX1, CFAP92, AFTPH, PRKCE, NCOA2, NUP42, CYCS, GYG1, STAT6, CLCN3,
SDHC, DCLRE1B, AP4B1, RASSF1, CELF1, CCDC88A, ZNF341, IL1RAP, CARS1, RBM43, ABCG1, RASGRP2, TNK2, RUNX1, GGA1, BTG1, GTPBP1, NBR1, DSTYK, MX2, STK4, COQ10B, RB1, ASB2, C1orf74,
SP100, SPOP, PRNP, PNRC1, FLI1, LARP1, BNIP2, SNRPB, HNRNPD, RABGEF1, CDKN2B, CHSY1, MAPK8IP3, KLF13, DDX41, CNNM4, TFRC, CLDN12, BCOR, ABHD12, VAT1, MEMO1, APMAP, RRAS, ITIH4,
FANCE, OST4, MYADM, ZNF503, MFSD6, EGR2, RAB5A, EFHB, DNAJC1, SERTAD3, RFX5, EIF4ENIF1, CTSC, S100A6, MVB12A, BST2, KIFC1, CDK6, TNF, PFKFB3, H2BC4, H2AC6, ATP2C1, SETX, NXT1,
DLX1, ICAM1, OXNAD1, DPH3, MEX3B, TNFRSF14, LMNA, UBE2D3, UBE2B, MAP2K1, KRTAP29-1, CDKL3, ANKRD28, RCBTB2, NARS1, EIF4B, MCOLN1, FANCD2, SMARCD2, RAB1A, PARP16, NWD1, RBM6, DLX2, CDIPT,
ANKRD22, CDV3, TMEM267, TMEM198, CHPF, TATDN1, SLC38A1, NDUFB9, TPD52L2, SPATA1, GNG5, DGLUCY, PDP1, EMD, RASSF2, LDLR, SUB1, RIN2, XKR9, LACTB2, PPARD, NOTCH2NLC, ARRDC2, SHFL, RER1,
OSGIN1, MORN1, ALDH3B1, GAPDH, ACTR3, RNF166, NLRP12, PSTPIP1, PHGDH, EGR3, RANBP2, RAB37, SLC16A3, DUSP5, ASXL2, STK38L, DEF6, CPQ, POC1A, ITPRIP, ZNRF2, USPL1, METTL25B, ISG20L2, HMGB1,
DPY19L4, PSD4, LAT, SHH, RAC1, PLIN2, AOAH, RALB, AZIN1, SELENOK, COL21A1, BCL6, AP5S1, RNASEL, SNAPC5, H4C8, CCL4, ARL4A, BCL2L13, ARID2, DOCK8, RUNX3, STAT5A, DR1, CTNNB1,
ZBTB18, TOR1AIP1, PRKCD, ZNF593, TXNRD1, TMBIM4, SENP2, C1orf232, ARL15, RNF44, ARHGEF40, PACSIN2, DGKH, PLD3, CDK4, C19orf47, SLC10A3, SCRT2, KLHL6, GAB3, F8A3, F8A2, F8A1, ERAP1, OXSR1
